positive regulation of skeletal muscle tissue regeneration
Mus musculus, Gene Ontology annotations

Any process that activates or increase the rate of skeletal muscle regeneration.

Identifier: GO:0043415
Synonyms: up regulation of skeletal muscle regeneration; up-regulation of skeletal muscle regeneration; upregulation of skeletal muscle regeneration
Parent terms: is a regulation of skeletal muscle tissue regeneration; is a positive regulation of developmental growth
Regulates: positively regulates skeletal muscle tissue regeneration
Child terms with annotated genes: positive regulation of satellite cell activation involved in skeletal muscle regeneration (2)
Aspect: biological process
Evidence codes: IMP mutant phenotype

Genes annotated directly (8):
- Mapk1 (mitogen-activated protein kinase 1): involved in, IMP PMID:38198890
- Igf1 (insulin-like growth factor 1): involved in, IMP PMID:38198890
- Hopx (HOP homeobox): acts upstream of or within, IMP PMID:17192267
- Stx11 (syntaxin 11): involved in, IMP PMID:38198890
- Ppard (peroxisome proliferator activator receptor delta): involved in, IMP PMID:22040534
- Mir675 (microRNA 675): acts upstream of or within, IMP PMID:24532688
- Myod1 (myogenic differentiation 1): acts upstream of or within, IMP (positively regulates skeletal muscle tissue regeneration) PMID:17028574
- Cd36 (CD36 molecule): involved in, IMP PMID:38198890

Further genes annotated to more specific terms (2):
Sox15 Capn3
